Organism: Candida tropicalis MYA-3404
Source: Gene Ontology annotations
Aspect: cellular component
Evidence codes: IEA electronic annotation

Genes annotated directly: located in, IEA (6):
- CBK1 (serine/threonine protein kinase)
- CDC10 (septin)
- CDC12 (septin)
- CTRG_04036 (uncharacterized protein)
- MOB2 (Mob2p)
- RSR1 (Ras family GTPase)

Further genes annotated to more specific terms (29):
- GIN4 (protein kinase)
- SPA2 (Spa2p)
- BUD6 (Bud6p)
- ACT1 (actin)
- ARP3 (actin-related protein 3)
- CTRG_04345 (uncharacterized protein)
- SMT3 (SUMO family protein)
- MYO5 (myosin 5)
- RVS167 (amphiphysin)
- BNI1 (formin)
- SPR3 (septin)
- SEC8 (exocyst subunit)
- WAL1 (actin-binding protein)
- NAP1 (histone chaperone)
- CDC11 (septin)
- SAC6 (fimbrin)
- EXO70 (GTP-Rho binding exocyst subunit)
- SEC15 (Rab GTPase-binding exocyst subunit)
- INT1 (Int1p)
- BNR1 (Bnr1p)
- HSL1 (protein kinase)
- SEP7 (septin)
- RGA2 (Rga2p)
- CTRG_03284 (tricalbin)
- CDC42 (Rho family GTPase)
- MYO1 (myosin 1)
- IQG1 (Iqg1p)
- SLA2 (Sla2p)
- CDC3 (septin)

GO term: cell cortex
The region of a cell that lies just beneath the plasma membrane and often, but not always, contains a network of actin filaments and associated proteins.
Identifier: GO:0005938
Parent terms: is a cytoplasm; part of cell periphery
Child terms with annotated genes: polarisome (3); exocyst (3); septin ring (10); cortical cytoskeleton (12); septin complex (6); cleavage apparatus septin structure (5); cortical endoplasmic reticulum (2); endocytic patch (6)
